# GO0016361 activin receptor activity type i

Organism: Mus musculus
Source: miEAA, miRWalk GO mature

microRNAs (14):
- mmu-let-7b-5p
- mmu-miR-136-5p
- mmu-miR-145a-5p
- mmu-miR-149-5p
- mmu-miR-17-5p
- mmu-miR-181a-5p
- mmu-miR-19b-3p
- mmu-miR-210-3p
- mmu-miR-24-3p
- mmu-miR-301b-3p
- mmu-miR-324-3p
- mmu-miR-340-5p
- mmu-miR-541-5p
- mmu-miR-7b-5p
